# RARB (retinoic acid receptor beta)

Organism: Homo sapiens
Source: ChEA3 tissue library, pancreas
Content: genes co-expressed with the factor in samples of this tissue

Co-expressed genes (298):
CRISPLD1, PDE11A, HOXA1, ISX, FREM2, CLIC6, SLC7A3, VRTN, SOX21, FRZB, ARHGAP42P2, GLB1, IGFBP2, NPY5R, TMEFF1, TLCD4, LHFPL1, GATA4, MARCKS, SOX11, LL22NC03-24A12.9, GFRA1, SERPINF1, SP8, KDM6A,
DSC2, KLHL13, FIGNL2, HOXB1, TMEM47, SLITRK2, SOX2, PTPN13, GALM, MAF, CAMK2D, LRAT, HOXA4, CASK, ANGPT2, AC104131.1, HS6ST2, PPP1R3B, PURG, KEL, PRM1, IGDCC3, C1QL2, PLCL1, PDGFRA,
TUBB2B, ADAMTS19, AMOT, HABP2, PABPC4L, TSPAN6, PRKAB2, ELAPOR2, CFAP77, EMID1, LAMA1, DIO1, RHOU, PCDHB5, FOXA1, DLL1, ARHGAP42, CRABP1, RBM46, PMEL, ACKR3, SERPINF2, GUCA1A, GATA6, TRPC4,
TMSB15A, PRSS12, SMTNL2, SYNPR, PLPPR3, WFIKKN1, CCKBR, KIT, BAALC, NR6A1, ITM2A, MTTP, CIMAP3, F8A2, MANBA, MYCL, FOXJ1, CBLIF, CNN3, MDK, FAM162B, SBK1, BNIP3P9, SLC26A3, ADGRL3,
SALL1, ARSL, CPN1, LIFR, SEMA6A, FZD2, HEY2, NREP, LRCH2, CLIC5, NPY1R, PCDH19, MAP3K19, ANKRD66, RP11-235G24.2, ASH2L, SINHCAF, DRC1, RAD1P2, IGF2, ACSS3, RAB11FIP4, C2orf69P3, PLAAT5, MOXD1,
GPC2, TEX26, CYP26A1, ART5, APOE, DPY19L3, LIN28A, PCDHGA11, NLGN4X, SSC4D, AMBP, GSTA3, SAT1, HEPH, CRYM, TRABD2B, LRRN1, UBD, SPSB4, NIPSNAP1, GPC4, ADGRA3, SALL2, HNRNPA0, CTPS2,
PGM5P4, C5, MSI1, RP11-692N5.2, CIMIP2B, PLEKHA8, CCDC60, CDO1, KDM5B, ATXN7L3B, C20orf202, FAM131B, PXDN, TEAD2, FBN3, GULP1, AFF2, FSTL1, TMEM178A, UGT3A1, ATP11B, SPAG6, FGB, HOXA5, CFAP126,
WDR86, CTD-2342I9.1, NEFL, EFS, GYG2, FZD7, TSGA10IP, CYP26B1, ADAMTS7, ROBO1, RCOR2, AADACL4, AKAP14, HNRNPLL, SVOPL, SLC35D2, PRTG, AGPAT4, CTXN1, MGAM, ZFP42, MMP26, EFNB3, TBX22, DCPH1,
OLFML3, SLC17A8, DUSP9, HIC2, NRXN3, CERS4, GTF2IP4, IGLON5, ADD3, CD164, PCDHB2, VANGL2, DGKK, RIMS4, BDH2, COL26A1, BCAM, KCTD8, LAPTM4A, FAM171A2, IGSF3, LRP2, GAL3ST3, DSG2, ZCCHC12,
SMIM10L2A, ACVR2B, RP5-961K14.1, COL4A5, MFAP2, PRCP, SERPINA11, STK26, CDH6, CADM4, BMF, CPXM1, CTD-2313D3.1, TYRO3, NMRK2, NAT1, CLDN6, RP11-364B14.3, MACROH2A2, PTPN5, TESK2, AUTS2, IGF2BP1, CADM3, NUAK1,
PPP6R2P1, DYNLT5, CDX2, ITIH1, HES3, ADH5, NPPB, GDF3, PBX1, ZFP36L2, QPRT, APPL2, HES1, OCLN, LIN28B, GLDC, PPP2R3A, GPR160, LAMB1, NR2F6, ZMYM3, CPZ, SALL4, FNBP1L, LLGL1,
GLYATL1, ARID3B, UBE2H, TEKT2, WDR38, BMP3, DCAF12L1, TRIM24, DIPK2A, CD177, CRACD, OR2I1, CFAP100, CDH2, HPX, PTN, RAP2C, KLHL7, PCDHGB4, ZNF532, RP11-350D17.3, SOX4, AC096582.8
